H4 histone acetyltransferase complex (GO:1902562)
Mus musculus, miEAA, GO Annotations indirect mature

microRNAs (12):
mmu-miR-17-5p, mmu-miR-19b-3p, mmu-miR-1b-5p, mmu-miR-26a-5p, mmu-miR-301b-3p, mmu-miR-377-3p, mmu-miR-425-5p, mmu-miR-451a, mmu-miR-466f-3p, mmu-miR-466m-3p, mmu-miR-466o-3p, mmu-miR-758-3p
